Transcription factor: ZIC2 (Zic family zinc finger 2)
Species: Homo sapiens
Database: ChEA3 tissue library, colon
Content: genes co-expressed with the factor in samples of this tissue

Co-expressed genes (300):
CILP2, CTU2, FOXD4, OTX1, ZIC5, CDT1, TP73, BYSL, NMU, STIP1, RTN4RL2, DNAAF3, TWNK, FOXC1, BOP1, MCIDAS, ALYREF, NUP188, YRDC, NKX2-8, EPOP, WNT16, CPNE7, HBE1, POLR3G,
CSAG3, KLHL17, LARGE2, NME1, KREMEN2, CST6, GEMIN4, NPW, PRMT5, RAC3, FOXD1, ELAC2, POMGNT2, CBARP, KCNH3, HSP90AB1, NPM3, NOC2L, TNNT1, PAK6, FBXL16, GTSF1, RECQL4, GCSH, EXOSC9,
BTG3, CCNE1, TSSK5P, M1AP, PARP2, MAGEB2, KHSRPP1, MAGEA2, AP3S1, ARL14EPL, ICAM5, TMEM201, IRX4, FSCN1, CHD5, CCT2, PDP1, HOXC9, UNC5A, MTHFD1L, DMKN, ISYNA1, UTP4, UBE2S, GABRD,
PPAT, ELFN2, FOXD4L1, CCT8, SMG8, GPAT2, C1QBP, ADNP2, NXPH4, TRIM28, NOP2, GPR3, CDC20, MPP3, CCT4, TRAP1, DUSP4, DDN, CCNP, LHX2, ABHD10, ACTR5, HASPIN, LMNB2, UTP18,
DHX30, WNT10B, SLC4A3, CGB7, RP1-85D24.1, KPNA2, NKRF, RRP9, ADGRL1, UBE2O, UBFD1, PRRT4, ILF2, VARS1, ATP6V1E2, SLC3A2, CBX2, XRCC6, PLD6, CBX8, RAD23B, H2AX, PWP2, MCM2, SHISA8,
PTH2, PARP1, SNRPB, QSOX2, SLC10A4, KLK8, FOXK2, USP39, CDC25A, GRPEL1, NUP93, ORC1, CDH3, TYMS, PLK1, GCAT, PUF60, DNAAF5, ABCF2, ERCC6L, DDX47, EMC8, DHX37, METRN, CDCA5,
FAM241B, PABIR2, SPINDOC, CDCA8, PABPC4, PNPLA5, SLC4A11, SLC39A6, PKN3, MAGEA3, NTSR1, GTPBP3, RPUSD2, TNNI3, BIRC5, NCAPG, MCM5, YARS1, NAT10, FOSL1, ALOXE3, GTF3C4, PLEKHN1, ABCE1, RPA1,
MCM3, CCT3, SLC35F3, SSRP1, METAP2, KHSRP, GABRQ, KCNQ2, TMEM221, DNMT1, AC026954.6, SLC22A31, MSX1, MEX3D, PRAME, CCT7, PHF13, ARID3C, AHSA1, ASIC1, GTSE1, SHCBP1, SENP3-EIF4A1, ALOX12B, AMH,
SMN1, SYT3, LYG1, KIF18B, CDCA4, NEIL2, AKAP12, MCMBP, UNG, KDM1A, RPL22L1, GAL, TRMT112, SRRM3, SNAPC4, PTBP1, ANKRD19P, TCP1, PRPF4, KRTAP2-5P, PCGF6, BUD23, GTF2H4, PYCR1, CPLX1,
CDK2, UHRF1, MCM6, PRMT1, PPAN-P2RY11, RTN4RL1, H2AZ1, AOC2, GUCA1B, WDR75, RRP1B, PDCD11, NT5C3B, FEN1, MRPS23, XPO5, POLR1B, KHDC1L, PBK, PA2G4, DHX9, PIP5K1A, WRAP73, ERH, RASGEF1A,
CTXN1, NKX6-1, CRLF1, DIRAS1, FGFRL1, TICRR, ATAD3A, SUPT16H, CHPF, FKBPL, PAX9, CDH24, MRTO4, CCNF, ARHGEF4, RTBDN, FDXR, KIF2C, PPRC1, MAGEB17, THOP1, FAM131C, TERT, MIS18A, RUVBL2,
DBIL5P, GINS2, RFWD3, CSAG2, STIL, CAD, ARHGAP39, EIF4A3, DEPDC1B, HS3ST1, ULBP3, ATP2A1, GJA3, LRRC8E, FTSJ3, CYCSP10, MCM4, IPO4, RNPS1, WDR46, GSTM3P1, AGPAT5, MEIOSIN, FBXO5, POLR1E
